Organism: Xenopus tropicalis
Source: Gene Ontology annotations
Aspect: biological process
Evidence codes: IBA biological aspect of ancestor

Genes annotated directly (1):
- nanp (N-acetylneuraminic acid phosphatase): involved in, IBA

GO term: N-acetylneuraminate biosynthetic process
The chemical reactions and pathways resulting in the formation of N-acetylneuraminate, the anion of 5-(acetylamino)-3,5-dideoxy-D-glycero-D-galacto-non-3-ulosonic acid.
Identifier: GO:0046380
Synonyms: N-acetylneuraminate anabolism; N-acetylneuraminate biosynthesis; N-acetylneuraminate formation; N-acetylneuraminate synthesis
Parent terms: is a N-acetylneuraminate metabolic process; is a amino sugar biosynthetic process; is a carboxylic acid biosynthetic process
